TG(18:1(11Z)/22:1(13Z)/20:4(8Z,11Z,14Z,17Z))
Homo sapiens, Harmonizome dataset HMDB Metabolites of Enzymes

Link: http://www.hmdb.ca/metabolites/HMDB49361
Set type: metabolite
Association: protein-metabolite associations by manual literature curation
Measurement: association by literature curation

Genes (34):
- APOA1 (apolipoprotein A1)
- APOA4 (apolipoprotein A4)
- APOA5 (apolipoprotein A5)
- APOB (apolipoprotein B)
- APOC3 (apolipoprotein C3)
- APOE (apolipoprotein E)
- CD36 (CD36 molecule (CD36 blood group))
- CEL (carboxyl ester lipase)
- CES1 (carboxylesterase 1)
- CETP (cholesteryl ester transfer protein)
- CPT1A (carnitine palmitoyltransferase 1A)
- CPT1B (carnitine palmitoyltransferase 1B)
- CPT2 (carnitine palmitoyltransferase 2)
- DGAT1 (diacylglycerol O-acyltransferase 1)
- DGAT2 (diacylglycerol O-acyltransferase 2)
- LIPA (lipase A, lysosomal acid type)
- LIPC (lipase C, hepatic type)
- LIPE (lipase E, hormone sensitive type)
- LIPF (lipase F, gastric type)
- LIPG (lipase G, endothelial type)
- LPL (lipoprotein lipase)
- MGLL (monoglyceride lipase)
- MOGAT1 (monoacylglycerol O-acyltransferase 1)
- MOGAT2 (monoacylglycerol O-acyltransferase 2)
- MOGAT3 (monoacylglycerol O-acyltransferase 3)
- MTTP (microsomal triglyceride transfer protein)
- P4HB (prolyl 4-hydroxylase subunit beta)
- PLB1 (phospholipase B1)
- PNLIP (pancreatic lipase)
- PNLIPRP1 (pancreatic lipase related protein 1)
- PNLIPRP2 (pancreatic lipase related protein 2 (gene/pseudogene))
- PNPLA3 (patatin like domain 3, 1-acylglycerol-3-phosphate O-acyltransferase)
- PNPLA4 (patatin like domain 4, phospholipase and triacylglycerol lipase)
- SLC27A1 (solute carrier family 27 member 1)
